# Hypomyelination neuropathy-arthrogryposis syndrome

Organism: Homo sapiens
Source: Orphanet rare diseases and associated genes

Hypomyelination neuropathy-arthrogryposis syndrome is a rare, genetic, limb malformation syndrome characterized by multiple congenital distal joint contractures (incl. talipes equinovarus and both proximal and distal interphalangeal joint contractures of the hands) and very severe motor paralysis at birth (i.e. lack of swallowing, autonomous respiratory function and deep tendon reflexes), leading to death within first 3 months of life. Fetal hypo- or akinesia, late-onset polyhydramnios and dramatically reduced, or absent, motor nerve conduction velocities (<10 m/s) are frequently associated. Nerve ultrastructural morphology shows severe abnormalities of the nodes of Ranvier and myelinated axons.

Associated genes (3):
- ADCY6 (adenylate cyclase 6): disease-causing germline mutation(s), PMID:24319099
- CNTNAP1 (contactin associated protein 1): disease-causing germline mutation(s), PMID:24319099
- LGI4 (leucine rich repeat LGI family member 4): disease-causing germline mutation(s) (loss of function), PMID:28318499

Identifier: ORPHA:2680
Parent terms: is a Arthrogryposis multiplex congenita
